parasegment 11
Drosophila melanogaster, FlyBase phenotype annotations (phenotypic class, or the anatomical structure affected)

Embryonic metameric unit comprising the posterior compartment of abdominal segment 5 and the anterior compartment of abdominal segment 6.

Identifier: FBbt:00000149
Parent terms: is a parasegment

Genes whose perturbation gives this phenotype (4):
- Abd-B (Abdominal B): Abd-B<iab-5,6.J82> PMID:16818450; Abd-B<S9> PMID:16453854; Abd-B<Fab7-3> PMID:8985188; 47 more
- eIF4A (eukaryotic translation initiation factor 4A): eIF4A<162-7> PMID:8455559; eIF4A<162-5> PMID:8455559; eIF4A<162-18> PMID:8455559; 1 more
- ftz (fushi tarazu): ftz<Δ257-316.hs> PMID:14654217; ftz<3-413.hs> PMID:8852847; ftz<Δ274-302.hs> PMID:8852847; 2 more
- abd-A (abdominal A): abd-A<M2> PMID:2575516; abd-A<MX3> PMID:2575516; abd-A<P10> PMID:1680047; 7 more
